negative regulation of plasmacytoid dendritic cell cytokine production
Homo sapiens, Gene Ontology annotations

Any process that stops, prevents, or reduces the frequency, rate, or extent of plasmacytoid dendritic cell cytokine production.

Identifier: GO:0002737
Synonyms: down regulation of plasmacytoid dendritic cell cytokine production; down-regulation of plasmacytoid dendritic cell cytokine production; downregulation of plasmacytoid dendritic cell cytokine production
Parent terms: is a negative regulation of dendritic cell cytokine production; is a regulation of plasmacytoid dendritic cell cytokine production
Regulates: negatively regulates plasmacytoid dendritic cell cytokine production
Aspect: biological process
Evidence codes: IDA direct assay

Genes annotated directly (1):
- BST2 (bone marrow stromal cell antigen 2): involved in, IDA PMID:19564354
